Organism: Homo sapiens
Source: Enrichr library COVID-19 Related Gene Sets 2021
Set type: gene sets from coronavirus studies: infection signatures, host interactors and screen hits
Resource: https://maayanlab.cloud/covid19/

Genes (166):
SLX4IP, THAP2, GSC, IFIT1, HCN3, SLC23A3, NR2F2, RCOR3, ZSCAN4, PTGFR, P2RY10, BTBD8, MEX3B, NFE2, FOS, SLURP1, CXXC5, LRIG3, CLDN10, SAMD13, CXCL10, MEX3A, IFIT2, SWT1, KANSL1L,
MRGPRX2, ITGAD, PIANP, RASSF4, ZFP14, AMPH, PRR15L, LYPD6, ZNF280D, TNFSF10, IP6K3, EVPLL, MMP12, SKIDA1, ATF7IP, ZSCAN31, ZNF233, LHFPL3, CEACAM6, KLHDC8B, NAPEPLD, TLX1, ZNF546, NBPF10, GRIN3A,
HEYL, DACT2, NBPF9, GUCY2F, FMO2, NOTCH1, BCL11A, GAS1, NTNG1, GLCCI1, ZFP82, ZNF397, IFI44L, FLI1, DISP1, ZKSCAN3, IL32, NAV1, UGT2B15, PLGLB1, GPRC6A, SPTSSB, CSF2, ZNF692, SESN1,
SLC25A42, DUSP1, MRGPRE, INPP5D, ZNF177, CD86, TGM4, EGFL6, CACNB2, CSRNP3, E2F8, KCNE3, BCORL1, IGIP, CCL4, ID3, ZNF221, KLK7, CCDC110, EVI2B, CFTR, FAM78A, TENM2, KIAA0408, EFS,
AKAP3, IL7, BEST1, PTH2R, ZNF404, OR2M2, RGS17, VAV3, CUX2, RBBP8NL, DMRT3, IDO1, ZNF382, GNE, ITPRIPL1, GDPD1, BANP, UBD, ZNF285, SERPINH1, BCL11B, CDCA7, ACTA2, NOX4, TNFRSF10C,
RAD52, LYG1, CEP152, SALL2, HOXC9, CDON, P2RY6, ZFP2, ADAMTS5, MROH2A, SLC6A7, CCDC178, PIK3R3, SOBP, LMO3, BMF, PANK1, FZD2, ID2, HEXIM2, CA7, EGR1, TAS2R60, FLRT2, ARMCX1,
RIMBP3, MSMB, ZBED8, PDE7A, PNPLA3, PNPLA5, HSPA1L, ZNF70, KBTBD3, ZNF610, SIRT4, MAST3, BMP4, XKRX, GHRH, CCR7

Gene list: SARS perturbation; 201 Up Genes from GEN3VA; Human airway epithelium (HAE) cells; Accession: GSE47961 Platform: GPL6480; Entry 1
Study: GSE47961
